# Kuskokwim syndrome ORPHA:1149

Organism: Homo sapiens
Source: Enrichr library Orphanet Augmented 2021
Set type: genes associated with a disease
Resource: http://www.orphadata.org/

Genes (101):
AADAT, ADAMTS7, ADCY6, AMOTL2, ANTXR1, ARHGEF17, ARHGEF25, B4GALT2, BCAR1, CALD1, CAP2, CASKIN2, CAVIN1, CCN1, CCN2, CCND1, CD276, CDR2L, CHST3, COL12A1, COL4A1, COL4A2, COL4A5, COL5A2, COL6A1,
DAB2IP, DAG1, DDAH1, DLG5, DOCK1, EGFR, ENAH, EPHA2, FAT1, FERMT2, FKBP10, FKBP9, FSTL1, GLI2, GLIS2, GNG12, GPC1, GPR161, GPR176, GPX8, KIF7, KIRREL1, LAMB1, LAMB2, LAMC1,
LARP6, LRIG3, LRP4, MAGI1, MATN3, MFAP2, MID1, MPDZ, NCKAP1, NES, NFATC4, NLGN2, NR2F1, NR2F2, NUAK1, OBSL1, P3H3, P3H4, PACSIN3, PARVA, PCGF2, PFN2, PLS3, PTPN21, PTPRF,
PTPRG, RAI14, RBFOX2, RCN1, RHBDF1, RND3, SCARA3, SERPINH1, SEZ6L2, SH3BP4, SH3PXD2B, SIX5, SMARCA1, SNX7, SRPX, STC2, SYDE1, TBC1D16, TEAD1, TEAD2, TEAD3, TEAD4, TENM3, TJP1, WWTR1,
YAP1
